Organism: Homo sapiens
Source: miEAA, GO Annotations indirect mature

microRNAs (1):
hsa-miR-149-5p

microRNA set: positive regulation of mast cell activation involved in immune response (GO:0033008)
